Phenotype: Cutis gyrata of scalp
Species: Homo sapiens
Database: Human Phenotype Ontology gene annotations
Description: The presence of convoluted folds and furrows formed from thickened skin of the scalp, resembling cerebriform pattern. The scalp has convoluted and elevated folds, 1 to 2 cm in thickness. The convolutions generally cannot be flattened by traction.
Identifier: HP:0010541
Synonyms: Cutis verticis gyrata; Furrows in thickened skin on top of scalp; Scalp rugae; Thickened folds on top of scalp
Parent terms: is a Abnormal scalp morphology; is a Regional abnormality of skin

Genes with this phenotype in their diseases (6):
- AIP (AHR interacting HSP90 co-chaperone): Acromegaly (ORPHA:963, occasional)
- FGFR2 (fibroblast growth factor receptor 2): Beare-Stevenson cutis gyrata syndrome (OMIM:123790, 2/2)
- GPR101 (G protein-coupled receptor 101): Acromegaly (ORPHA:963, occasional)
- HPGD (15-hydroxyprostaglandin dehydrogenase): Pachydermoperiostosis (ORPHA:2796, frequent)
- NDE1 (nudE neurodevelopment protein 1): NDE1-related microhydranencephaly (OMIM:605013, 2/2)
- SLCO2A1 (solute carrier organic anion transporter family member 2A1): hypertrophic osteoarthropathy, primary, autosomal dominant (OMIM:167100); Pachydermoperiostosis (ORPHA:2796, frequent)
